Compound: Telmisartan
Species: Homo sapiens
Database: DSigDB
Evidence: approved drug, PubChem bioassay activity

Targets (8):
- AGTR1 (angiotensin II receptor type 1): IC50 0.00049 uM; IC50 0.001 uM; IC50 0.002 uM
- NFE2L2 (NFE2 like bZIP transcription factor 2): Ratio Potency (uM) 23.7083 uM; Potency 26.6011 uM
- NPSR1 (neuropeptide S receptor 1): Potency 1.2589 uM
- PPARG (peroxisome proliferator activated receptor gamma): Ratio Potency (uM) 0.600704 uM; EC50 1.52 uM; EC50 2.02 uM; EC50 3.4 uM
- SLC12A5 (solute carrier family 12 member 5)
- SLC47A1 (solute carrier family 47 member 1): IC50 17.9 uM
- SLC6A3 (solute carrier family 6 member 3)
- USP1 (ubiquitin specific peptidase 1): Potency 50.1187 uM
